SNTG1 (Homo sapiens): relations recorded in MSigDB transcription factor motif sets

SNTG1 has its expression controlled by CDC5L; ESR1; ESRRA; GATA1; GATA6; LEF1; LHX3; MEIS1; PDX1; RORA; SF1; VSX1.